Organism: Danio rerio
Source: FishEnrichr library Phenotype GeneRIF Predicted zscore
Set type: genes predicted for the term from their co-expression with genes already linked to it

Genes (77):
ppp2r3a, jupa, itgb1a, krt8, fzd7b, erbb2, col1a1b, ajuba, dvl2, myh10, dlx3b, tgfb3, ybx1, fbl, cd2ap, mvp, gli2a, wls, prdm5, cemip2, boc, angptl2b, lama5, sdc2, adgra2,
ephb4b, creb3l2, vclb, itgav, mmp14b, piezo1, wnt5b, pard6gb, akt2, itga6b, il6st, itga5, slc43a1a, sfrp1a, dusp6, cdh5, mmp15b, cav1, plod1a, ccdc80, frem1b, sulf1, col18a1a, col12a1b, ephb4a,
plxnb2a.1, ror2, ehd1b, flncb, myo1cb, ackr3b, ntn2, id1, lum, klf6a, gpc4, rock2a, smo, tp63, tfap2c, cnn2, dkc1, lamb1a, amotl2a, etv4, fn1a, hmcn2, net1, trpv4, ltbp3,
ism1, kank2

Gene set: notochord formation
